Bone Marrow-plasma Cell
Homo sapiens, Enrichr library Tabula Sapiens

Set type: marker genes of a cell type
Resource: https://tabula-sapiens-portal.ds.czbiohub.org/

Genes (100):
B2M, CD74, CYBA, DDIT4, DERL3, EEF1A1, EEF1B2, EIF1, FAU, FKBP11, FOS, FTL, GSTP1, H1-10, HERPUD1, HLA-B, HSP90B1, HSPA5, IGLL5, ISG20, JCHAIN, JUN, KRTCAP2, LOC102724971, MT-ATP6,
MT-CO1, MT-CO2, MT-CO3, MT-CYB, MT-ND3, MT-ND4, MT-ND4L, MT-ND5, MZB1, NACA, PPIB, PRDX4, RPL11, RPL12, RPL14, RPL18, RPL18A, RPL19, RPL21, RPL28, RPL29, RPL3, RPL30, RPL32, RPL34,
RPL35, RPL35A, RPL36, RPL36AL, RPL37, RPL37A, RPL39, RPL41, RPL5, RPL6, RPL7A, RPL8, RPLP0, RPLP1, RPLP2, RPS13, RPS14, RPS15, RPS15A, RPS16, RPS18, RPS19, RPS2, RPS23, RPS26,
RPS27, RPS27A, RPS28, RPS29, RPS3, RPS3A, RPS4X, RPS5, RPS7, RPS8, SEC11C, SEC61B, SEC62, SERF2, SPCS1, SPCS2, SSR3, SSR4, SUB1, TMBIM6, TMEM59, TMSB4X, TPT1, TXNDC5, XBP1
